Disease: Addictive Behavior
Species: Homo sapiens
Database: DisGeNET, all sources
UMLS: C0085281
Class: Mental or Behavioral Dysfunction

Score 0.1 to 0.3 (11):
- BDNF (brain derived neurotrophic factor)
- CRH (corticotropin releasing hormone)
- DRD2 (dopamine receptor D2)
- DRD4 (dopamine receptor D4)
- EGFR (epidermal growth factor receptor)
- OPRK1 (opioid receptor kappa 1)
- OPRM1 (opioid receptor mu 1)
- SLC6A3 (solute carrier family 6 member 3)
- NCK2 (NCK adaptor protein 2)
- NFASC (neurofascin)
- ANKK1 (ankyrin repeat and kinase domain containing 1)

Score below 0.1, mostly text-mined (321):
CNR1, HCRT, BCL2, FAAH, MYC, GABPA, MET, NFE2L2, TP53, SIGMAR1, ARSI, COMT, NR3C1, PITX2, SLC6A4, AKT1, BRAF, CDK7, CHRNA4, CRHR1, DRD1, DRD3, GRM5, KRAS, KRT7,
NRCAM, POMC, TAL1, NRXN3, BAG3, SCLY, TAAR1, ALDH2, AR, BCHE, ERBB2, MITF, PDYN, MAP2K7, RAF1, TACR1, CLOCK, CARTPT, C1QL1, TPH2, LINC02210-CRHR1, ACHE, ADH1B, RUNX1, CDK5,
CHRNA5, CREB1, CREBBP, EIF4E, FGF2, FGFR2, MTOR, GABRA2, GCG, GDNF, GHSR, GLP1R, GRIN2B, GRM2, IL15, MAOA, MYB, NTRK2, NR4A2, OPRD1, PIK3CA, PIK3CB, PIK3CD, PIK3CG, PNOC,
SLC1A2, SLC2A3, PDLIM7, KEAP1, YAP1, ZHX2, GAL, ABL1, ACTB, ADCYAP1R1, ADRA2A, AGRP, JAG1, ALK, ALOX5, ANGPT1, ARRB2, ATOH1, ATP6V1B2, AVP, BMI1, TSPO, C1QBP, CALM1, CALM2,
CALM3, CAMK4, KRIT1, CD8A, CDK9, CECR, CHN2, CHRM2, CHRM5, CHRNA3, CHRNB4, KLF6, CRHBP, CSF3, CSN1S1, CSTA, CYP2A6, CYP2D6, CYP3A4, CYP19A1, DBH, ACE, DUSP1, DUSP2, E2F1,
EPHA3, EPHB2, EPO, ERBB3, ESR1, FGF13, FHIT, FOXF1, FN1, FOSB, G6PD, GABBR1, GGT1, GGT5, GLS, GRIN2A, GRM1, GRM3, GSN, GSTT2, H2AX, HCRTR1, HCRTR2, CFH, HIC1,
HMGB1, TLX1, HSF1, HSP90AA1, HTR2A, HTR2C, IGF1, IGF1R, IGF2, IGFBP2, IGFBP7, IL1B, IL5, IL11, ING2, INSR, IRF4, IRF6, KCNJ6, KCNJ9, KIT, KIFC1, LIG3, LIMK1, MAOB,
CD46, MEIS1, MLH1, KMT2A, NR3C2, MMP1, MMP9, MST1R, MT-CO2, MTHFR, MYD88, MYH6, MYO6, NKTR, NPY, NRAS, OCA2, OPRL1, OXA1L, PEBP1, PCYT1A, PDE4A, ABCB1, PLCG1, SERPINF2,
PLK1, POU3F2, PPP3CA, MAPK1, MAPK3, MAPK7, WNK3, PTBP1, PTEN, PTGS2, RBP4, OPN1LW, RENBP, ROBO1, RXRA, SAT1, SCD, CCL11, SLC1A5, SLC2A1, SLC6A1, SLC6A2, SLC18A2, SNAP25, SOX2,
STAT1, STAT3, SYT1, TAC1, TBX1, TAFAZZIN, TFAP2C, TH, THAS, TKT, TLR4, NR2E1, HSP90B2P, TXN, TRPV1, BAS, ST11, KMO, RGS20, PSMG1, PEA15, ARTN, SLC16A4, SLC16A3, KCNQ4,
ARHGEF1, HOMER1, ATG5, SLC4A7, GABBR2, NFE2L3, HDAC6, SEC23B, CARM1, ATG7, POLQ, SMR3B, DSTN, PTP4A3, VPS13A, SRRM2, TPSG1, ULK3, RBMS3, TBK1, SLC2A8, TLX3, ERVW-1, MLXIPL, GPR88,
RBFOX1, HJURP, KDM3A, PAG1, ANKS1B, PNO1, PCBP4, SALL4, SUGP1, CSMD1, NBEAL1, FTO, TTC21B, EHMT1, CAMKMT, CLMP, FIP1L1, MAK16, ZNF804A, DNER, GRIN3A, OSR1, CD200R1, SLCO6A1, OR2AG1,
CNIH3, SLC2A12, COPD, GSTK1, MIRLET7D, MIR10B, MIR126, MIR134, MIR139, MIR21, MIR29C, MIR331, MIR495, GSTT2B, ZGLP1, ERVK-20, ERVK-18, FHP1, SAMMSON, MTCO2P12, ERVK-32
